Organism: Homo sapiens
Source: Harmonizome dataset TISSUES Text-mining Tissue Protein Expression Evidence Scores
Set type: tissue
Association: protein-tissue associations from automated text-mining of biomedical literature
Measurement: association by text-mining

Genes (9):
ZMPSTE24 KRT17 ENPEP MADCAM1 CSH1 CSH2 VCAM1 ACE REN

Gene set: endometrial spiral artery
In women, rats and mice, the endometrial vessels are coiled and known as spiral arteries. (BRENDA Tissue and Enzyme Source Ontology, BTO_0003371)
